DNAAF2
Homo sapiens, miEAA, miRTarBase mature

microRNAs (15):
hsa-miR-203a-3p hsa-miR-2052 hsa-miR-3169 hsa-miR-335-5p hsa-miR-4328 hsa-miR-4493 hsa-miR-4640-3p hsa-miR-4643 hsa-miR-4740-5p hsa-miR-4753-5p hsa-miR-510-3p hsa-miR-610 hsa-miR-665 hsa-miR-6798-3p hsa-miR-6857-3p
